Organism: Danio rerio
Source: Alliance of Genome Resources disease annotations
Evidence codes: IEA electronic annotation

Associated genes (2):
- ppm1ka (protein phosphatase, Mg2+/Mn2+ dependent 1Ka): implicated via orthology, IEA based on PPM1K (Hsa), Ppm1k (Mmu)
- ppm1kb (protein phosphatase, Mg2+/Mn2+ dependent 1Kb): implicated via orthology, IEA based on PPM1K (Hsa), Ppm1k (Mmu)

Disease: mild variant of maple syrup urine disease
A maple syrup urine disease characterized by increased plasma levels of branched-chain amino acids (BCAA) apparent at birth that has material basis in homozygous mutation in the PPM1K gene on chromosome 4q22.
Identifier: DOID:0061205
Synonyms: maple syrup urine disease, mild variant; PPM1K-RELATED CONDITION
Parent terms: is a autosomal recessive disease; is a maple syrup urine disease
